TG(18:0/20:2n6/22:4(7Z,10Z,13Z,16Z))
Homo sapiens, Harmonizome dataset HMDB Metabolites of Enzymes

Link: http://www.hmdb.ca/metabolites/HMDB45145
Set type: metabolite
Association: protein-metabolite associations by manual literature curation
Measurement: association by literature curation

Genes (34):
- MTTP (microsomal triglyceride transfer protein)
- CPT1A (carnitine palmitoyltransferase 1A)
- MGLL (monoglyceride lipase)
- CPT2 (carnitine palmitoyltransferase 2)
- APOB (apolipoprotein B)
- PNLIP (pancreatic lipase)
- LIPF (lipase F, gastric type)
- PNPLA4 (patatin like domain 4, phospholipase and triacylglycerol lipase)
- MOGAT2 (monoacylglycerol O-acyltransferase 2)
- SLC27A1 (solute carrier family 27 member 1)
- MOGAT3 (monoacylglycerol O-acyltransferase 3)
- LIPC (lipase C, hepatic type)
- APOA5 (apolipoprotein A5)
- APOA1 (apolipoprotein A1)
- DGAT1 (diacylglycerol O-acyltransferase 1)
- APOE (apolipoprotein E)
- CES1 (carboxylesterase 1)
- CETP (cholesteryl ester transfer protein)
- LIPE (lipase E, hormone sensitive type)
- CD36 (CD36 molecule (CD36 blood group))
- PNPLA3 (patatin like domain 3, 1-acylglycerol-3-phosphate O-acyltransferase)
- DGAT2 (diacylglycerol O-acyltransferase 2)
- APOA4 (apolipoprotein A4)
- MOGAT1 (monoacylglycerol O-acyltransferase 1)
- PLB1 (phospholipase B1)
- PNLIPRP1 (pancreatic lipase related protein 1)
- APOC3 (apolipoprotein C3)
- LPL (lipoprotein lipase)
- P4HB (prolyl 4-hydroxylase subunit beta)
- LIPA (lipase A, lysosomal acid type)
- CPT1B (carnitine palmitoyltransferase 1B)
- PNLIPRP2 (pancreatic lipase related protein 2 (gene/pseudogene))
- LIPG (lipase G, endothelial type)
- CEL (carboxyl ester lipase)
